# CTCF_A549_hg19_4 (part 2 of 2)

Organism: Homo sapiens
Source: Harmonizome dataset ENCODE Transcription Factor Binding Site Profiles
Set type: transcription factor binding site profile
Association: gene-transcription factor binding site profile associations by binding of transcription factor near transcription start site of gene in cell line
Measurement: transcription factor DNA-binding by ChIP-seq

Genes, continued:
MGRN1, MICAL2, MICAL3, MICALL1, MIDN, MIEN1, MIF4GD, MINAR1, MINDY1, MINPP1, MIPEP, MIR100HG, MIR1181, MIR1238, MIR1252, MIR1260B, MIR129-1, MIR130A, MIR1322, MIR141, MIR142, MIR145, MIR148B, MIR153-1, MIR155,
MIR17, MIR17HG, MIR18A, MIR1908, MIR1915, MIR1915HG, MIR193A, MIR19A, MIR200C, MIR202, MIR22, MIR26A1, MIR2861, MIR29A, MIR3124, MIR3128, MIR3130-1, MIR3130-2, MIR3131, MIR3155A, MIR3155B, MIR3158-1, MIR3158-2, MIR3167, MIR3185,
MIR33B, MIR3613, MIR3648-1, MIR3654, MIR3663, MIR3678, MIR3687-1, MIR375, MIR3925, MIR3940, MIR3960, MIR4322, MIR4323, MIR4439, MIR4443, MIR4461, MIR4472-2, MIR4488, MIR449A, MIR449B, MIR449C, MIR4500HG, MIR4513, MIR4531, MIR4647,
MIR4652, MIR4664, MIR4672, MIR4677, MIR4678, MIR4683, MIR4687, MIR4695, MIR4709, MIR4712, MIR4739, MIR4740, MIR4757, MIR4782, MIR4784, MIR484, MIR567, MIR589, MIR614, MIR615, MIR630, MIR638, MIR646HG, MIR663A, MIR708,
MIR759, MIR762, MIR769, MIR770, MIR92B, MIS18BP1, MISO1, MITD1, MIX23, MKNK2, MLF2, MLLT1, MLLT11, MMAA, MND1, MOB3B, MORC2-AS1, MORC4, MORF4L1, MORF4L2, MORN3, MPLKIP, MPV17, MPZL1, MRAS,
MREG, MRGPRF, MRGPRG, MRGPRG-AS1, MRGPRX4, MRM1, MRPL11, MRPL17, MRPL23, MRPL30, MRPL34, MRPL38, MRPL39, MRPL4, MRPL41, MRPL58, MRPS12, MRPS2, MRPS33, MS4A15, MS4A8, MST1P2, MT1DP, MT1IP, MTDH,
MTERF1, MTF1, MTFP1, MTFR1, MTHFD1L, MTHFS, MTMR4, MTMR6, MTMR9, MTRES1, MTX1, MUC1, MUCL1, MUCL3, MUS81, MVP, MX2, MXI1, MYC, MYCN, MYCNOS, MYH16, MYH7B, MYL12A, MYL6,
MYLIP, MYLK4, MYO15B, MYO18A, MYO1B, MYO1D, MYO1F, MYO7A, MYOCD, MYOF, MYOM3, MYRF, MZT2A, MZT2B, N4BP2, N4BP2L2, NAA38, NAA50, NAAA, NABP2, NADK2, NAE1, NANOS2, NAPA, NBN,
NBPF10, NBPF15, NBPF7P, NBPF9, NCBP2, NCBP3, NCEH1, NCKAP1, NCKIPSD, NCOA3, NCOA4, NCOA5, NCOR2, NDE1, NDST3, NDUFA6, NDUFAB1, NDUFAF4, NDUFAF6, NDUFB10, NDUFB6, NDUFB7, NDUFS7, NDUFV1, NECAB2,
NECAP2, NECTIN1, NECTIN2, NEDD4, NEDD4L, NEK1, NEK5, NEK8, NEMF, NES, NETO2, NEURL2, NEURL3, NFATC4, NFE2L2, NFKB2, NFKBIL1, NGFR, NHEJ1, NHLRC1, NHS, NHSL1-AS1, NHSL2, NIP7, NIPAL3,
NIPBL, NIPSNAP2, NKAIN2, NKD2, NKPD1, NLE1, NLRX1, NMB, NME1, NME1-NME2, NME2, NMNAT1, NMT2, NMUR1, NOB1, NOC3L, NOG, NOL11, NOL3, NOL4L, NOL7, NOL9, NOM1, NOMO1, NOMO2,
NOMO3, NOP10, NOP53, NOTUM, NOXA1, NPAS2, NPAT, NPBWR1, NPC1, NPC2, NPDC1, NPFF, NPPA-AS1, NPPC, NPR1, NPR2, NPR3, NPTX1, NPY1R, NPY2R, NQO2, NR0B1, NR1H3, NR2C1, NR2F1,
NR2F2, NR4A1, NR6A1, NRF1, NRG1, NRG2, NRN1L, NRTN, NRXN2, NSA2, NSFL1C, NSG2, NSMCE4A, NSUN4, NT5C, NTMT1, NTRK2, NTS, NUDT15, NUDT17, NUDT3, NUDT8, NUP205, NXN, NXPH3,
NYAP1, ODAD1, ODR4, OLFML2A, OMA1, OMP, OPN5, OR2A14, OR4F16, OR4F21, OR4F29, OR4F3, OR4S1, OR5T1, ORAI1, ORC2, OS9, OSBPL3, OSBPL7, OSGEPL1, OTOP2, OTUD3, OVCA2, OXCT2, OXR1,
OXTR, P2RX4, P2RY13, P2RY2, P3H2, P3H4, P4HA1, P4HTM, PABPC1L, PABPC4, PACS1, PAFAH2, PAGR1, PAIP1, PAK6, PANK2, PARL, PARM1, PARP1, PARP14, PARP3, PARP6, PATZ1, PAX2, PAX9,
PCBD2, PCBP2, PCDH1, PCDH12, PCDHA11, PCDHA12, PCDHA3, PCDHA4, PCDHA5, PCDHA7, PCDHA8, PCDHAC1, PCDHB10, PCDHB11, PCDHB13, PCDHB17P, PCDHB2, PCDHB8, PCDHGA1, PCDHGA10, PCDHGA2, PCDHGA7, PCDHGB1, PCDHGB3, PCDHGB4,
PCDHGB5, PCDHGB7, PCGF1, PCNA, PCNP, PCNX1, PCOTH, PCP4, PCSK7, PDE4A, PDE5A, PDGFRA, PDGFRL, PDK2, PDLIM1, PDRG1, PDS5A, PDS5B, PDZD9, PEAR1, PEG10, PELO, PENK, PEX10, PEX26,
PEX5, PFDN4, PFKFB4, PFN3, PGAM1, PGBD2, PGCKA1, PHACTR4, PHAX, PHF7, PHLDA1, PHLDA2, PHLPP1, PHOSPHO2, PHOSPHO2-KLHL23, PIERCE1, PIEZO1, PIGC, PIGH, PIGO, PIGV, PIGZ, PIK3AP1, PIK3CA, PIK3R2,
PIM2, PINK1, PINX1, PIP5K1C, PITPNC1, PITPNM1, PIWIL3, PKD1P1, PKN1, PKN3, PKNOX2, PLA2G10, PLAUR, PLCB1, PLCB3, PLCD3, PLCL1, PLCL2, PLEC, PLEKHA3, PLEKHA6, PLEKHA7, PLEKHA8P1, PLEKHG2, PLEKHG4,
PLEKHJ1, PLK2, PLK3, PLPP6, PLRG1, PLXDC1, PLXNA2, PLXNB3, PLXNC1, PMPCB, PNMT, PNPLA4, PNPLA7, POC1B, POC1B-GALNT4, POFUT3, POGLUT2, POLG2, POLM, POLQ, POLR1F, POLR1G, POLR2C, POLR2D, POLR2H,
POLR2J, POLR2J2, POLR2J3, POLR2J4, POLR3A, POLR3B, POLR3E, POLR3H, POM121L2, POMK, PON3, POP7, POU2AF3, POU2F1, POU2F2, POU2F3, POU6F1, PPA2, PPARD, PPFIBP2, PPIB, PPIF, PPIL4, PPIP5K1, PPM1D,
PPM1F, PPM1G, PPM1H, PPM1J, PPP1CB, PPP1R14A, PPP1R3B, PPP1R3C, PPP1R3E, PPP2CB, PPP2R2A, PPP2R5E, PPP3R1, PPP4R2, PPP5C, PPP6R2, PPRC1, PPY, PRAC2, PRAME, PRDM1, PRDM16, PRDM4, PRDM8, PRDX5,
PREP, PRICKLE3, PRICKLE4, PRIM2, PRKAA1, PRKAB1, PRKAB2, PRKAG1, PRKCG, PRKCQ, PRMT1, PRMT2IP, PRMT3, PRMT5, PRND, PRNT, PRPF18, PRPF40A, PRPF40B, PRPF6, PRPH, PRR14, PRRC2C, PRSS35, PRSS48,
PRSS50, PRSS56, PRUNE1, PSCA, PSG1, PSG10P, PSG11, PSG2, PSG3, PSG4, PSG5, PSG6, PSG7, PSG8, PSG9, PSMB7, PSMC3IP, PSMC4, PSMD1, PSMD11, PSMD3, PSMD6, PSMD9, PSMG2, PSORS1C2,
PSTK, PSTPIP2, PTBP3, PTDSS2, PTGES2, PTGR1, PTH2, PTH2R, PTHLH, PTK6, PTMA, PTMS, PTP4A2, PTPN11, PTPN18, PTPN6, PTPRE, PTPRF, PTPRM, PTPRU, PTRHD1, PUS7L, PVRIG, PXN, PXYLP1,
PYGO2, PYROXD1, QPCTL, QRFP, QSER1, QTRT1, R3HCC1, RAB11A, RAB13, RAB14, RAB1A, RAB27A, RAB2B, RAB32, RAB3IP, RAB5IF, RAB8A, RAB9A, RABAC1, RABGGTA, RAC3, RAD51D, RAD51L3-RFFL, RAD52, RADIL,
RAI1, RALGDS, RAMP1, RAN, RAP2C, RAPGEF3, RARS1, RASA4CP, RASAL1, RASD1, RASGEF1A, RASGEF1C, RASGRP1, RASGRP2, RASIP1, RASSF5, RBBP5, RBFA, RBIS, RBM15, RBM15B, RBM17, RBM19, RBM45, RBM46,
RBM4B, RBPJL, RCCD1, RCOR2, RCOR3, RDH10, RDH5, REEP5, RELT, REPS1, RERG, RETREG2, REV1, REX1BD, REXO1, RFFL, RFK, RGL2, RGMA, RGMB, RGPD5, RGPD6, RGPD8, RGS10, RGS20,
RGS3, RGS9, RHCG, RHOC, RHOF, RHOG, RHOT2, RHOV, RILP, RIMBP3, RIMBP3B, RIMBP3C, RIN1, RIN2, RIPOR3, RMRP, RNASE7, RND2, RND3, RNF126, RNF141, RNF144A, RNF150, RNF207, RNF214,
RNF215, RNF216, RNF216P1, RNF224, RNF24, RNF43, RNF7, RNLS, RNU11, RNU4ATAC, ROBO2, ROBO3, ROM1, ROR1, ROR2, RP9, RP9P, RPGR, RPL10, RPL10A, RPL18A, RPL23AP82, RPL26, RPL27, RPL32,
RPL32P3, RPL36, RPL38, RPL39L, RPL41, RPL5, RPL7, RPP14, RPP25, RPP25L, RPP30, RPP40, RPRM, RPRML, RPS15, RPS17, RPS19, RPS20, RPS26, RPS29, RPSA, RRAGA, RRAGB, RRBP1, RRM2,
RRN3P1, RRP1, RRP9, RRS1, RSAD1, RSF1, RSKR, RSPH6A, RTN4, RTN4RL1, RTN4RL2, RUFY2, RUFY4, RUSC1-AS1, RUSC2, RUVBL2, RWDD3, RXFP3, S100A1, SAA3P, SACK1D, SACK1H, SAMD10, SAMD4B, SAMD5,
SARS2, SAT1, SATB2, SAXO4, SBDSP1, SBF1, SBK2, SCAF11, SCAF8, SCAI, SCAMP1, SCAND1, SCAP, SCARA5, SCARNA2, SCARNA20, SCGB1C1, SCGB2A1, SCN2A, SCN3A, SCN8A, SCNN1G, SCRIB, SCRN2, SCUBE2,
SDC1, SDF2L1, SDK1, SDK2, SEC13, SEC14L1, SEC14L5, SEC24B, SEC24B-AS1, SEC31B, SEC62, SECISBP2, SELENOM, SELL, SEMA3F, SEMA4C, SEMA5A, SEMA5B, SEMA6A, SEMA6B, SENP3, SENP3-EIF4A1, SEPT5-GP1BB, SEPTIN7P9, SEPTIN9,
SERHL2, SERPINE2, SERTAD2, SERTAD3, SETDB1, SF3A2, SF3A3, SFMBT1, SFN, SFR1, SFRP4, SFTPA1, SFTPA2, SGCE, SGPL1, SH2B3, SH2D4A, SH2D4B, SH3BP5L, SH3GL1, SH3GLB1, SH3GLB2, SH3KBP1, SH3RF3, SHB,
SHBG, SHROOM1, SIGLECL1, SIK1, SIK2, SIRT4, SIRT5, SIX5, SLC11A2, SLC12A5, SLC12A9, SLC13A5, SLC14A1, SLC14A2, SLC16A14, SLC17A5, SLC17A7, SLC18B1, SLC22A23, SLC23A3, SLC24A3, SLC25A1, SLC25A15, SLC25A22, SLC25A45,
SLC25A5, SLC25A5-AS1, SLC25A51, SLC26A2, SLC26A5, SLC26A6, SLC27A4, SLC29A3, SLC2A13, SLC2A4, SLC2A8, SLC30A1, SLC30A4, SLC30A5, SLC32A1, SLC33A2, SLC34A1, SLC35B1, SLC35B2, SLC35E2A, SLC35E2B, SLC35E4, SLC35F3, SLC36A1, SLC37A4,
SLC39A13, SLC39A14, SLC39A8, SLC43A2, SLC48A1, SLC4A8, SLC5A10, SLC5A5, SLC60A2, SLC6A4, SLC6A6, SLC7A6, SLC7A7, SLC9A1, SLC9A4, SLC9A7, SLC9C1, SLCO3A1, SLCO4C1, SLIRP, SLIT3, SLITRK5, SLX9, SMA4, SMAD2,
SMAGP, SMARCC2, SMARCD1, SMCO4, SMG7-AS1, SMIM12, SMIM13, SMIM29, SMIM3, SMIM5, SMIM8, SMNDC1, SMPD4, SMYD5, SNAI1, SNAPC4, SNAPC5, SNAR-A1, SNAR-A10, SNAR-A11, SNAR-A12, SNAR-A13, SNAR-A14, SNAR-A2, SNAR-A3,
SNAR-A4, SNAR-A5, SNAR-A6, SNAR-A7, SNAR-A8, SNAR-A9, SNAR-B1, SNAR-B2, SNAR-C1, SNAR-C2, SNAR-C3, SNAR-C4, SNAR-C5, SNAR-D, SNAR-F, SNAR-G1, SNAR-G2, SNHG11, SNHG20, SNHG5, SNHG7, SNORA13, SNORA17A, SNORA17B, SNORA6,
SNORA67, SNORA70, SNORA71D, SNORA71E, SNORA7A, SNORD111B, SNORD124, SNORD126, SNORD139, SNORD15A, SNORD1C, SNORD32A, SNORD33, SNORD34, SNORD35A, SNORD50A, SNORD50B, SNORD54, SNORD60, SNORD83A, SNRNP27, SNRPD1, SNRPD2, SNRPE, SNX10,
SNX17, SNX18, SNX19, SNX22, SOAT1, SOCS1, SOCS2, SOCS3, SOD2, SORCS2, SORL1, SORT1, SOS1, SOST, SOX15, SP1, SP5, SP9, SPACDR, SPAG1, SPART-AS1, SPATA20, SPATA24, SPATA2L, SPATC1L,
SPDL1, SPDYE2, SPDYE2B, SPDYE6, SPECC1, SPEF1, SPEG, SPG11, SPHK1, SPIN1, SPMIP4, SPNS1, SPOCD1, SPOCK1, SPP1, SPR, SPRED1, SPRYD4, SPRYD7, SPSB2, SPTB, SRCIN1, SRD5A3, SRF, SRGAP1,
SRP9, SRRM3, SRRM4, SRSF4, SRSF8, SRSF9, SRXN1, SSBP1, SSBP4, SSH2, SSTR5, ST3GAL5, ST8SIA1, STAG1, STAG2, STAM2, STARD10, STAT6, STAU2, STEAP1, STEAP1B, STEAP2, STIM1, STK10, STK17A,
STK3, STK32B, STOML1, STOX1, STPG1, STRA13, STRA8, STUM, STX16, STX16-NPEPL1, STX3, STX8, STXBP3, STYK1, SUDS3, SUFU, SUGCT, SULF2, SUOX, SVIL, SVIP, SYCE3, SYMPK, SYNJ2, SYNM,
SYNPO2, SYS1, SYS1-DBNDD2, SYT12, SYT17, SYT8, SYTL2, TACR1, TADA2B, TAF15, TAF1C, TAF6L, TAF7, TAFA2, TAFA3, TAMM41, TAS1R1, TAS2R38, TBC1D24, TBC1D4, TBC1D8, TBC1D9B, TBX1, TBX10, TBX21,
TBX3, TBX6, TCAF1, TCAF2, TCAM1P, TCEA2, TCEAL1, TCF7L1, TCP11, TCTN3, TDRD7, TEDC1, TERC, TESC, TESK1, TEX261, TEX264, TEX55, TFAM, TFAP2C, TFE3, TFEB, TGFA, TGFB1, TGFB3,
TGFBR2, TGM2, THAP11, THBD, THBS1, THBS3, THEM6, THRA, THRB, TIGD6, TIMCC, TIMM22, TIMM44, TINF2, TIPARP, TIPARP-AS1, TIPE2, TK1, TLCD1, TLCD3B, TLCD4-RWDD3, TLL2, TLN1, TLR1, TLR10,
TM2D3, TM4SF18, TM7SF2, TM7SF3, TMBIM1, TMBIM4, TMBIM6, TMC5, TMC7, TMEM102, TMEM106C, TMEM121, TMEM127, TMEM141, TMEM158, TMEM161A, TMEM167B, TMEM170A, TMEM179B, TMEM184A, TMEM201, TMEM221, TMEM267, TMEM272, TMEM31,
TMEM44, TMEM51, TMEM51-AS1, TMEM64, TMEM74B, TMEM80, TMEM82, TMEM92, TMEM95, TMOD1, TMPO, TMPRSS9, TMSB15B, TMSB4X, TMT1B, TMTC2, TNFAIP3, TNFAIP8L2-SCNM1, TNFRSF10D, TNFRSF11A, TNFRSF12A, TNFRSF13C, TNFRSF21, TNNI2, TNR,
TNS2, TOMM20L, TOMM22, TOMM40L, TOMM5, TOMM6, TONSL, TOR2A, TOX4, TP53, TP53BP2, TP53I11, TP53I3, TPD52L1, TPD52L2, TPH2, TPR, TPTE2P1, TPTE2P6, TRABD2A, TRAF6, TRAM1, TRAM2, TRAPPC3, TRAPPC5,
TRAPPC8, TREX1, TRIB1, TRIB2, TRIL, TRIM13, TRIM45, TRIM46, TRIM47, TRIM5, TRIM7, TRIM9, TRIP10, TRIR, TRMO, TRMT112, TRPC3, TRPC4AP, TRPC7, TRPV2, TSC22D2, TSC22D3, TSEN54, TSFM, TSHR,
TSLIG3C, TSPAN12, TSPAN6, TSPOAP1, TSSC4, TTC19, TTC21B, TTC31, TTC33, TTC5, TTC9B, TTLL1, TTLL11, TTLL12, TTLL4, TUBA1B, TUBB2A, TUBBP5, TUBGCP2, TXNDC9, TXNRD1, TYRO3, TYSND1, TYW1B, TYW3,
U2AF2, UBAC1, UBE2E3, UBE2G1, UBE2L6, UBE2Q1, UBE2Q2P1, UBE2T, UBE3D, UBE4B, UBFD1, UCHL3, UCKL1, UGT1A5, ULK2, ULK3, ULK4P1, ULK4P2, ULK4P3, UMODL1-AS1, UNC45A, UNC5CL, UNKL, UPK2, UQCC2,
UQCC4, UQCR11, USB1, USF2, USH1G, USO1, USP15, USP2, USP22, USP42, USP43, UTP23, UTP25, UTP3, UTP6, VASP, VEGFA, VEZT, VIPAS39, VKORC1, VMO1, VN1R2, VNN1, VPS13C, VPS13D,
VPS18, VPS35L, VPS36, VPS37D, VPS4A, VSIR, VSTM2B, VSTM2L, VSX1, VTA1, VTRNA1-2, WARS1, WASF1, WASH2P, WASH3P, WASH5P, WASH7P, WBP2, WDR18, WDR25, WDR38, WDR70, WDR73, WDR74, WNK1,
WNT1, WNT11, WNT2B, WNT7A, WNT7B, WNT9A, WRNIP1, WSCD1, WT1, WT1-AS, WWC1, WWOX, XKR9, XTBD1, XXYLT1, XYLB, YARS2, YBX2, YDJC, YOD1, YPEL2, YTHDF1, YWHAG, ZBBX, ZBED3,
ZBTB33, ZBTB34, ZBTB39, ZBTB45, ZBTB7B, ZC3H10, ZC3H7A, ZC3H7B, ZCCHC18, ZCCHC4, ZDHHC1, ZDHHC18, ZDHHC8BP, ZFAND4, ZFP36L2, ZFP62, ZFP64, ZFP91, ZFP91-CNTF, ZFTA, ZFTRAF1, ZFY, ZFYVE9, ZGRF1, ZMYM2,
ZMYND10, ZNF114, ZNF142, ZNF212, ZNF219, ZNF25, ZNF250, ZNF251, ZNF268, ZNF280B, ZNF282, ZNF3, ZNF319, ZNF34, ZNF341, ZNF354A, ZNF398, ZNF425, ZNF511, ZNF554, ZNF576, ZNF580, ZNF593, ZNF594, ZNF616,
ZNF638, ZNF639, ZNF684, ZNF7, ZNF706, ZNF746, ZNF767P, ZNF777, ZNF778, ZNF783, ZNF786, ZNF821, ZNF843, ZNHIT2, ZNRD2, ZNRF1, ZPBP, ZSCAN12, ZSCAN2, ZSCAN20, ZSWIM7, ZW10, ZXDC, ZYX, ZZZ3
